Organism: Mus musculus
Source: miEAA, miRWalk GO mature

microRNAs (6):
mmu-miR-15a-5p, mmu-miR-26a-5p, mmu-miR-340-5p, mmu-let-7b-5p, mmu-miR-297a-5p, mmu-miR-149-5p

microRNA set: GO0016082 synaptic vesicle priming
